Organism: Bos taurus
Source: Gene Ontology annotations
Aspect: molecular function
Evidence codes: IEA electronic annotation; ISS sequence or structural similarity

Genes annotated directly (1):
- ALDH7A1: enables, IEA; ISS

GO term: betaine-aldehyde dehydrogenase (NAD+) activity
Catalysis of the reaction: betaine aldehyde + NAD+ + H2O = betaine + NADH + H+.
Identifier: GO:0008802
Parent terms: is a aldehyde dehydrogenase (NAD+) activity
